Organism: Gallus gallus
Source: miEAA, MirGeneDB node locus precursor

microRNAs (34):
- gga-mir-10585
- gga-mir-122-1
- gga-mir-122-2
- gga-mir-12223
- gga-mir-12246
- gga-mir-12265
- gga-mir-12277
- gga-mir-1452
- gga-mir-1550
- gga-mir-1551
- gga-mir-1553
- gga-mir-1555
- gga-mir-1560
- gga-mir-1591
- gga-mir-1596
- gga-mir-1601
- gga-mir-1618
- gga-mir-1651
- gga-mir-1663
- gga-mir-1668
- gga-mir-1669
- gga-mir-1685
- gga-mir-1689
- gga-mir-1728
- gga-mir-1731
- gga-mir-1736
- gga-mir-1744
- gga-mir-1751
- gga-mir-1774
- gga-mir-1806
- gga-mir-7-1
- gga-mir-7441
- gga-mir-7462
- gga-mir-7b

microRNA set: G. gallus
